# nucleophagy

Organism: Rattus norvegicus
Source: Gene Ontology annotations
Aspect: biological process
Evidence codes: IBA biological aspect of ancestor

A form of autophagy, by which damaged or non-essential parts of the nucleus, or even an entire nucleus is degraded.

Genes annotated directly: involved in, IBA (4):
Atg3 Wdr45 Wipi1 Wipi2

Further genes annotated to more specific terms (15):
Rb1cc1, Ulk1, Atg4b, Atg2a, Atg5, Ulk2, Atg7, Snx7, Atg9a, Ulk3, Atg4d, Atg12, Atg2b, Atg9b, Atg13

Identifier: GO:0044804
Synonyms: autophagy of nucleus
Parent terms: is a macroautophagy
Child terms with annotated genes: piecemeal microautophagy of the nucleus (15)
